Gene set: aneurysm
Species: Homo sapiens
Database: Enrichr library OMIM Expanded
Set type: genes associated with a disease
Resource: http://www.omim.org/downloads

Genes (95):
- AIP (AHR interacting HSP90 co-chaperone)
- CTBP1 (C-terminal binding protein 1)
- ANIB7 (Aneurysm, intracranial berry, 7)
- OPRD1 (opioid receptor delta 1)
- ADRB2 (adrenoceptor beta 2)
- NR2F1 (nuclear receptor subfamily 2 group F member 1)
- GNAQ (G protein subunit alpha q)
- TFAP2A (transcription factor AP-2 alpha)
- PTPRK (protein tyrosine phosphatase receptor type K)
- PTK2 (protein tyrosine kinase 2)
- ANIB1 (aneurysm, intracranial berry 1)
- CREBBP (CREB binding lysine acetyltransferase)
- DRD1 (dopamine receptor D1)
- BUB1 (BUB1 mitotic checkpoint serine/threonine kinase)
- GIPC1 (GIPC PDZ domain containing family member 1)
- EGFR (epidermal growth factor receptor)
- DRD2 (dopamine receptor D2)
- MYH11 (myosin heavy chain 11)
- ANIB9 (Aneurysm, intracranial berry, 9)
- CSNK2A1 (casein kinase 2 alpha 1)
- LHB (luteinizing hormone subunit beta)
- PIK3R1 (phosphoinositide-3-kinase regulatory subunit 1)
- HNF1A (HNF1 homeobox A)
- ANIB4 (aneurysm, intracranial berry 4)
- PPP2CA (protein phosphatase 2 catalytic subunit alpha)
- ANIB5 (Aneurysm, intracranial berry, 5)
- IGF1R (insulin like growth factor 1 receptor)
- CEBPA (CCAAT enhancer binding protein alpha)
- CDK1 (cyclin dependent kinase 1)
- ARHGEF4 (Rho guanine nucleotide exchange factor 4)
- EP300 (EP300 lysine acetyltransferase)
- KPNA2 (karyopherin subunit alpha 2)
- FOS (Fos proto-oncogene, AP-1 transcription factor subunit)
- COL3A1 (collagen type III alpha 1 chain)
- TSHR (thyroid stimulating hormone receptor)
- FBN1 (fibrillin 1)
- PLAG1 (PLAG1 zinc finger)
- GTF2B (general transcription factor IIB)
- PPARA (peroxisome proliferator activated receptor alpha)
- HNF4A (hepatocyte nuclear factor 4 alpha)
- COL4A1 (collagen type IV alpha 1 chain)
- NFKB1 (nuclear factor kappa B subunit 1)
- ADCY2 (adenylate cyclase 2)
- MEN1 (menin 1)
- JAK1 (Janus kinase 1)
- CRHR1 (corticotropin releasing hormone receptor 1)
- GNAS (GNAS complex locus)
- CCND1 (cyclin D1)
- CTNNB1 (catenin beta 1)
- PTPN13 (protein tyrosine phosphatase non-receptor type 13)
- ADCY5 (adenylate cyclase 5)
- RGS18 (regulator of G protein signaling 18)
- GNAI2 (G protein subunit alpha i2)
- TSHB (thyroid stimulating hormone subunit beta)
- AAT1 (Aortic aneurysm, familial thoracic 1)
- CREB1 (cAMP responsive element binding protein 1)
- ANIB2 (aneurysm, intracranial berry 2)
- RELA (RELA proto-oncogene, NF-kB subunit)
- PRKACA (protein kinase cAMP-activated catalytic subunit alpha)
- AHR (aryl hydrocarbon receptor)
- ADCY1 (adenylate cyclase 1)
- AKAP13 (A-kinase anchoring protein 13)
- CXCR2 (C-X-C motif chemokine receptor 2)
- JAK2 (Janus kinase 2)
- POU2F1 (POU class 2 homeobox 1)
- NCOR2 (nuclear receptor corepressor 2)
- VIPR1 (vasoactive intestinal peptide receptor 1)
- CAV1 (caveolin 1)
- AAT2 (Aortic aneurysm, familial thoracic 2)
- ARNT (aryl hydrocarbon receptor nuclear translocator)
- HDAC2 (histone deacetylase 2)
- ACTA2 (actin alpha 2, smooth muscle)
- SMAD1 (SMAD family member 1)
- ADORA2A (adenosine A2a receptor)
- HNF1B (HNF1 homeobox B)
- AXIN2 (axin 2)
- ANIB3 (aneurysm, intracranial berry 3)
- ANIB10 (Aneurysm, intracranial berry, 10)
- CGA (glycoprotein hormones, alpha polypeptide)
- NHERF1 (NHERF family PDZ scaffold protein 1)
- FUS (FUS DNA/RNA binding protein)
- CAV3 (caveolin 3)
- APC (APC regulator of Wnt signaling pathway)
- HMGA2 (high mobility group AT-hook 2)
- CDX2 (caudal type homeobox 2)
- ANIB8 (Aneurysm, intracranial berry, 8)
- ANIB6 (Aneurysm, intracranial berry, 6)
- HSP90AA1 (heat shock protein 90 alpha family class A member 1)
- CSNK2A2 (casein kinase 2 alpha 2)
- THRA (thyroid hormone receptor alpha)
- LHCGR (luteinizing hormone/choriogonadotropin receptor)
- PTPRU (protein tyrosine phosphatase receptor type U)
- STAT3 (signal transducer and activator of transcription 3)
- PTGIR (prostaglandin I2 receptor)
- IQGAP1 (IQ motif containing GTPase activating protein 1)
